RQC-trigger complex
Caenorhabditis elegans, Gene Ontology annotations

A ribosome disassembly complex which dissociates stalled ribsome subunits as part of the ribosome quality control pathway. RQT complex is composed of a RNA helicase-family protein yeast Rqt2 (human ASCC3), a ubiquitin-binding protein yeast Rqt3, (human ASCC2), and Rqt4 (human TRIP4). The human complex has an additional component protein ASCC1 and can act as a transcriptional coactivator by interacting with transcription factors such as NF-kappa B.

Identifier: GO:0180022
Synonyms: activating signal cointegrator 1 complex; ASC-1 complex; RQT complex
Parent terms: is a protein-containing complex
Aspect: cellular component
Evidence codes: IBA biological aspect of ancestor; IEA electronic annotation

Genes annotated directly (1):
- trip-4 (TRIP4/RQT4 C2HC5-type zinc finger domain-containing protein): part of, IEA; IBA
